Organism: Homo sapiens
Source: DisGeNET, all sources
Class: Disease or Syndrome

Score 0.3 or more (2):
HBA1 HBA2

Score below 0.1, mostly text-mined (8):
SEA HBQ1 G6PD HBB PMCH SLC4A1 HBFQTL2 NPRL3

Disease: Hb H disease
UMLS: C3841459
